Compound: ABT-737
Species: Homo sapiens
Database: Probes & Drugs

Targets (14):
- ASPH (aspartate beta-hydroxylase): biochemical pActivity 5.49
- BAD (BCL2 associated agonist of cell death): biochemical pActivity 9.22
- BAK1 (BCL2 antagonist/killer 1): biochemical pActivity 7.62
- BAX (BCL2 associated X, apoptosis regulator): biochemical pActivity 7.64
- BBC3 (BCL2 binding component 3): biochemical pActivity 9.52
- BCL2 (BCL2 apoptosis regulator): inhibitor, antagonist; biochemical pActivity 9.0; cellular pActivity 6.74
- BCL2L1 (BCL2 like 1): antagonist; biochemical pActivity 9.3; cellular pActivity 7.38
- BCL2L11 (BCL2 like 11): biochemical pActivity 8.7
- BCL2L2 (BCL2 like 2): antagonist; biochemical pActivity 9.0
- BECN1 (beclin 1): biochemical pActivity 5.77
- BID (BH3 interacting domain death agonist): biochemical pActivity 7.31
- MCL1 (MCL1 apoptosis regulator, BCL2 family member): biochemical pActivity 4.68
- MDM4 (MDM4 regulator of p53): biochemical pActivity 9.1
- TP53 (tumor protein p53): biochemical pActivity 9.1
